Set: Mouse 304 L5 NP CTX
Species: Mus musculus
Database: Enrichr library Allen Brain Atlas 10x scRNA 2021
Set type: marker genes of a cell type
Resource: https://portal.brain-map.org/

Up-regulated or higher (28):
4930590L20Rik, A330102I10Rik, Adarb1, B3glct, Ccdc12, Cdc5l, Chn2, Gm28905, Gm40841, GM47283, Hip1, Il11ra1, Ldaf1, Lrch1, Mcc, Myl4, P4ha1, Plcxd2, Rnf152, Rnpep, Slit1, Sorcs2, Tbc1d23, Tmtc1, Trpc3,
Uap1, Unc13b, Wls

Down-regulated or lower (24):
Tsc22d1, Gng13, Dpp10, Rplp0, Ralyl, Unc5c, Ptk2b, mt-Cytb, Eef1a2, Timp2, Ncoa1, Sorbs2, Cit, Serp2, Gria1, Epha6, Lrrtm4, Hycc2, Srgap3, Rapgef5, Mpped1, Ptprn, Auts2, mt-Nd3
